# negative regulation of amino acid metabolic process

Organism: Sus scrofa
Source: Gene Ontology annotations
Aspect: biological process
Evidence codes: IEA electronic annotation

Any process that stops, prevents, or reduces the frequency, rate or extent of the chemical reactions and pathways involving amino acid.

Genes annotated directly (1):
- BCKDK (branched chain keto acid dehydrogenase kinase): involved in, IEA

Further genes annotated to more specific terms (3):
- ATCAY (ATCAY kinesin light chain interacting caytaxin)
- ATP2B4 (ATPase plasma membrane Ca2+ transporting 4)
- GLS (glutaminase)

Identifier: GO:0045763
Synonyms: down regulation of amino acid metabolic process; down-regulation of amino acid metabolic process; downregulation of amino acid metabolic process; negative regulation of amino acid metabolism
Parent terms: is a regulation of amino acid metabolic process; is a negative regulation of metabolic process
Regulates: negatively regulates amino acid metabolic process
Child terms with annotated genes: negative regulation of arginine catabolic process (1); negative regulation of amino acid biosynthetic process (3)
